Organism: Mus musculus
Source: Alliance of Genome Resources curated wild-type expression
Aspect: anatomical structure

Genes expressed here (7):
- Ecrg4 (ECRG4 augurin precursor): (TS28, RNA in situ) PMID:21349154
- Msi2 (musashi RNA-binding protein 2): (TS28, immunohistochemistry) PMID:11588182
- Ncam2 (neural cell adhesion molecule 2): (TS28, immunohistochemistry) PMID:25875008
- Ntn1 (netrin 1): (TS28, knock-in reporter) PMID:21545793
- Ostf1 (osteoclast stimulating factor 1): (TS28, knock-in reporter) PMID:28936620
- Psap (prosaposin): (TS28, RNA in situ) PMID:7992842
- Slc1a3 (solute carrier family 1 (glial high affinity glutamate transporter), member 3): (TS28, RNA in situ) PMID:9364068; (TS28, immunohistochemistry) PMID:9364068

Structure: spinal cord ependymal layer
Identifier: EMAPA:35791
Parent terms: is a ependyma; part of spinal cord
